Organism: Rattus norvegicus
Source: Gene Ontology annotations
Aspect: molecular function
Evidence codes: IBA biological aspect of ancestor; IEA electronic annotation; ISO sequence orthology; ISS sequence or structural similarity

Genes annotated directly (8):
- Dhx9: enables, IEA; ISO
- Skic2 (SKI2 subunit of superkiller complex): enables, ISO
- Supv3l1: enables, ISS; IEA; ISO
- Helz2: enables, IEA
- Dhx38: enables, IBA
- Ythdc2 (YTH N6-methyladenosine RNA binding protein C2): enables, IEA; ISO
- Dhx40: enables, IBA
- Aqr (aquarius intron-binding spliceosomal factor): enables, ISO

GO term: 3'-5' RNA helicase activity
Unwinding of an RNA helix in the 3' to 5' direction, driven by ATP hydrolysis.
Identifier: GO:0034458
Synonyms: 3' to 5' RNA helicase activity; ATP-dependent 3' to 5' RNA helicase activity; ATP-dependent 3'-5' RNA helicase activity
Parent terms: is a RNA helicase activity
